Superficial spreading melanoma
Homo sapiens, Enrichr library Rare Diseases AutoRIF ARCHS4 Predictions

Set type: genes associated with a disease
Resource: https://amp.pharm.mssm.edu/geneshot/

Genes (200):
ABCC1, ABCD1, ACIN1, ACTR2, ADAR, ADIPOR2, AGPAT3, AHNAK, AKT1, ANAPC2, ANKRD52, ANO6, ANXA11, APH1A, ARAP1, ARFGAP1, ARFGEF2, ARHGAP31, ARHGEF11, ARHGEF2, ATP13A3, ATXN2L, ATXN7L3, B4GALT5, BCL3,
BLTP2, CCAR2, CCDC71, CENPB, CHMP4B, CHPF2, CIC, CLCN7, CMTR1, CNOT1, CTDSP1, CTDSP2, DDX17, DENND5A, DHX38, DIDO1, DLST, DNM2, EHBP1L1, EIF4G1, ELF4, ELL, EML3, ERBIN, ERF,
ESYT2, FAM120A, FBRS, FLII, FLNA, FOSL2, FURIN, GAA, GAK, GANAB, GATAD2A, GCN1, GNAI2, GNS, H6PD, HDLBP, HNRNPUL1, HTT, HUWE1, IGF2R, IL13RA1, INF2, INPPL1, INTS1, IQGAP1,
ISY1-RAB43, KDM2A, KDM5C, KHNYN, KIF13A, KLF13, LAMP1, LASP1, LRP1, LRP10, MACF1, MAN2B1, MAP3K3, MAPKAPK2, MCL1, MGAT1, MINK1, MLEC, MOGS, MSN, MVP, MYH9, MYO1E, MYO9B, N4BP1,
NDST1, NFE2L1, NFKB2, NOP9, NOTCH2, NPLOC4, NUCB1, OGFR, P4HB, PACSIN2, PARP4, PBX2, PCNX1, PHRF1, PICALM, PLEKHM2, PLXNB2, PNPLA6, PPARD, PPP1R9B, PPP6R1, RAB35, RAB5C, RAD23B, RALGAPB,
RAPGEF1, REXO1, RIC1, RIPK1, RNF169, RPTOR, RRBP1, RXRA, SBF1, SBNO2, SDF4, SEC16A, SEC61A1, SEPTIN9, SH3BP5L, SIRPA, SLC12A4, SLC39A7, SLC4A2, SMCR8, SMG1, SMG5, SP1, SPTBN1, SRCAP,
SRRM2, STAT6, STRN, SUN2, SUPT6H, SZRD1, TAOK2, TATDN2, TBC1D2B, TCF20, TEP1, TFE3, TGFBR2, TGOLN2, TLN1, TM9SF3, TMBIM1, TMEM127, TMEM259, TMEM63B, TNFRSF14, TNIP1, TNS3, TPCN1, TRAPPC10,
TRIM25, TRIO, TRIP12, TRRAP, TTYH3, UBE2Z, UBP1, UBR4, UGGT1, UPF1, USP19, USP24, VASP, WDR1, WDR26, WDR81, XAB2, ZC3H7B, ZDHHC5, ZDHHC7, ZFP91, ZFYVE26, ZNF592, ZNF710, ZSWIM8
